CDK14 (cyclin dependent kinase 14)
Homo sapiens, KEA3, STRING.bind library

Content: physical partners from STRING

Interacting proteins (134):
- A1BG-AS1 (A1BG antisense RNA 1)
- AARS1 (alanyl-tRNA synthetase 1)
- AARS2 (alanyl-tRNA synthetase 2, mitochondrial)
- ANAPC1 (anaphase promoting complex subunit 1)
- ANAPC10 (anaphase promoting complex subunit 10)
- ANAPC11 (anaphase promoting complex subunit 11)
- ATM (ATM serine/threonine kinase)
- AURKA (aurora kinase A)
- AURKB (aurora kinase B)
- AURKC (aurora kinase C)
- BCCIP (BRCA2 and CDKN1A interacting protein)
- BUB1 (BUB1 mitotic checkpoint serine/threonine kinase)
- BUB1B (BUB1 mitotic checkpoint serine/threonine kinase B)
- BUB3 (BUB3 mitotic checkpoint protein)
- CACUL1 (CDK2 associated cullin domain 1)
- CAMK1 (calcium/calmodulin dependent protein kinase I)
- CCNA1 (cyclin A1)
- CCNA2 (cyclin A2)
- CCNB1 (cyclin B1)
- CCNB2 (cyclin B2)
- CCNB3 (cyclin B3)
- CCNC (cyclin C)
- CCND1 (cyclin D1)
- CCND2 (cyclin D2)
- CCND3 (cyclin D3)
- CCNE1 (cyclin E1)
- CCNE2 (cyclin E2)
- CCNH (cyclin H)
- CCNK (cyclin K)
- CCNL1 (cyclin L1)
- CCNL2 (cyclin L2)
- CCNQ (cyclin Q)
- CCNT1 (cyclin T1)
- CCNT2 (cyclin T2)
- CCNY (cyclin Y)
- CDC16 (cell division cycle 16)
- CDC20 (cell division cycle 20)
- CDC20B (cell division cycle 20B)
- CDC23 (cell division cycle 23)
- CDC27 (cell division cycle 27)
- CDC45 (cell division cycle 45)
- CDC6 (cell division cycle 6)
- CDC7 (cell division cycle 7)
- CDK1 (cyclin dependent kinase 1)
- CDK12 (cyclin dependent kinase 12)
- CDK13 (cyclin dependent kinase 13)
- CDK2 (cyclin dependent kinase 2)
- CDK3 (cyclin dependent kinase 3)
- CDK4 (cyclin dependent kinase 4)
- CDK6 (cyclin dependent kinase 6)
- CDK7 (cyclin dependent kinase 7)
- CDK9 (cyclin dependent kinase 9)
- CDKN1A (cyclin dependent kinase inhibitor 1A)
- CDKN1B (cyclin dependent kinase inhibitor 1B)
- CDKN1C (cyclin dependent kinase inhibitor 1C)
- CDKN2D (cyclin dependent kinase inhibitor 2D)
- CEP97 (centrosomal protein 97)
- CKAP5 (cytoskeleton associated protein 5)
- CKS1B (CDC28 protein kinase regulatory subunit 1B)
- CKS2 (CDC28 protein kinase regulatory subunit 2)
- CLIP4 (CAP-Gly domain containing linker protein family member 4)
- CNPPD1 (cyclin Pas1/PHO80 domain containing 1)
- CNTRL (centriolin)
- CUL1 (cullin 1)
- CUL3 (cullin 3)
- DBF4 (DBF4-CDC7 kinase regulatory subunit)
- DBF4B (DBF4B-CDC7 kinase regulatory subunit)
- DDX5 (DEAD-box helicase 5)
- DYNC1H1 (dynein cytoplasmic 1 heavy chain 1)
- E2F1 (E2F transcription factor 1)
- E2F2 (E2F transcription factor 2)
- E2F3 (E2F transcription factor 3)
- E2F4 (E2F transcription factor 4)
- E2F5 (E2F transcription factor 5)
- E2F6 (E2F transcription factor 6)
- FZR1 (fizzy and cell division cycle 20 related 1)
- GIPC1 (GIPC PDZ domain containing family member 1)
- GIPC2 (GIPC PDZ domain containing family member 2)
- GIPC3 (GIPC PDZ domain containing family member 3)
- HSP90AA1 (heat shock protein 90 alpha family class A member 1)
- HSP90AB1 (heat shock protein 90 alpha family class B member 1)
- IFT25 (intraflagellar transport 25)
- KIF24 (kinesin family member 24)
- KIF2A (kinesin family member 2A)
- KIF2C (kinesin family member 2C)
- LONRF2 (LON peptidase N-terminal domain and ring finger 2)
- MAD2L1 (mitotic arrest deficient 2 like 1)
- MCM10 (minichromosome maintenance 10 replication initiation factor)
- MCM2 (minichromosome maintenance complex component 2)
- MCM3 (minichromosome maintenance complex component 3)
- MCM4 (minichromosome maintenance complex component 4)
- MCM5 (minichromosome maintenance complex component 5)
- MCM6 (minichromosome maintenance complex component 6)
- MCM7 (minichromosome maintenance complex component 7)
- MCM8 (minichromosome maintenance 8 homologous recombination repair factor)
- MCM9 (minichromosome maintenance 9 homologous recombination repair factor)
- MCMDC2 (minichromosome maintenance domain containing 2)
- MRE11 (MRE11 double strand break repair nuclease)
- ORC1 (origin recognition complex subunit 1)
- ORC2 (origin recognition complex subunit 2)
- ORC5 (origin recognition complex subunit 5)
- PAFAH1B1 (platelet activating factor acetylhydrolase 1b regulatory subunit 1)
- PCNA (proliferating cell nuclear antigen)
- PIDD1 (p53-induced death domain protein 1)
- PLK1 (polo like kinase 1)
- PLK2 (polo like kinase 2)
- PLK3 (polo like kinase 3)
- PLK4 (polo like kinase 4)
- PRKAA1 (protein kinase AMP-activated catalytic subunit alpha 1)
- PRKAA2 (protein kinase AMP-activated catalytic subunit alpha 2)
- PRMT5 (protein arginine methyltransferase 5)
- PSMC4 (proteasome 26S subunit, ATPase 4)
- PSMD6 (proteasome 26S subunit, non-ATPase 6)
- RAB3IL1 (RAB3A interacting protein like 1)
- RAB3IP (RAB3A interacting protein)
- RB1 (RB transcriptional corepressor 1)
- RBL1 (RB transcriptional corepressor like 1)
- RBL2 (RB transcriptional corepressor like 2)
- RBM14 (RNA binding motif protein 14)
- RPA2 (replication protein A2)
- RPA4 (replication protein A4)
- SFI1 (SFI1 centrin binding protein)
- SKP1 (S-phase kinase associated protein 1)
- SPDYA (speedy/RINGO cell cycle regulator family member A)
- STN1 (STN1 subunit of CST complex)
- TEN1-CDK3 (TEN1-CDK3 readthrough (NMD candidate))
- TONSL (tonsoku like, DNA repair protein)
- TOP1 (DNA topoisomerase I)
- TRAP1 (TNF receptor associated protein 1)
- UBE2D1 (ubiquitin conjugating enzyme E2 D1)
- UBE2D2 (ubiquitin conjugating enzyme E2 D2)
- UBE2D3 (ubiquitin conjugating enzyme E2 D3)
- UBE2D4 (ubiquitin conjugating enzyme E2 D4)
- WDR38 (WD repeat domain 38)
